# central retinal vein occlusion

Organism: Rattus norvegicus
Source: Alliance of Genome Resources disease annotations
Evidence codes: IEA electronic annotation; IEP expression pattern

An obstruction occurring within the central retinal vein, which is the sole venous drainage source of the retina.

Associated genes (2):
- Proc (protein C, inactivator of coagulation factors Va and VIIIa): implicated via orthology, IEA based on PROC (Hsa)
- Serpinf1 (serpin family F member 1): marker, IEP PMID:21487926

Identifier: DOID:2450
Synonyms: central retinal vein thrombosis; CRVO; CRVT
Parent terms: is a retinal vein occlusion
